# Uridine diphosphategalactose

Organism: Homo sapiens
Source: Harmonizome dataset HMDB Metabolites of Enzymes
Set type: metabolite
Association: protein-metabolite associations by manual literature curation
Measurement: association by literature curation

Genes (18):
A4GALT, ABO, B3GALT4, B3GALT6, B4GALT1, B4GALT2, B4GALT3, B4GALT4, B4GALT6, B4GALT7, C1GALT1, COLGALT1, COLGALT2, GALE, GALT, LALBA, PLOD3, UGT8

Link: http://www.hmdb.ca/metabolites/HMDB00302
